# tube development (GO:0035295)

Organism: Drosophila melanogaster
Source: FlyEnrichr library GO Biological Process GeneRIF Predicted zscore
Set type: genes predicted for the term from their co-expression with genes already linked to it

Genes (93):
18w, AdamTS-A, Ance, ATP8B, B-H1, beta-Spec, bowl, Cad96Ca, Cad99C, ci, Cirl, crc, Dad, dally, daw, Diap1, Dif, Dll, dpp, Dredd, drpr, ds, Dys, ec, ed,
Egfr, esn, Esyt2, Fas3, fj, fng, ft, fw, fz2, GEFmeso, Gfat1, Gli, GNBP3, grh, hbs, Idgf1, Idgf2, Idgf3, if, Indy, Inx2, Inx3, IP3K2, Itpr, kkv,
knk, LanB1, lbl, Lip4, Lrt, mew, mib1, modSP, mth, mthl10, mys, Ncc69, Nep2, Nrg, Nrx-IV, ogre, PGRP-LC, pk, PKD, PlexB, pyd, qsm, rols, sano, Sap-r,
sas, Ser, shf, shg, sinu, so, spz3, Tig, tkv, tnc, tsl, tud, uif, vari, wg, wit, wnd, zip
